Parkinson's disease 2
Caenorhabditis elegans, Alliance of Genome Resources disease annotations

An early-onset Parkinson's disease that has material basis in mutation in the PRKN gene, which encodes parkin RBR E3 ubiquitin protein ligase, on chromosome 6q25.2-q27.

Identifier: DOID:0060368
Synonyms: autosomal recessive juvenile Parkinson's disease 2; autosomal recessive juvenile Parkinson disease 2; autosomal recessive Parkinson disease, early onset; early onset Parkinsonism with diurnal fluctuation; PARK2; PARK2-related disorders
Parent terms: is a autosomal recessive disease; is a early-onset Parkinson's disease; is a mitochondrial Parkinson's disease
Evidence codes: IEA electronic annotation

Associated genes (2):
- exc-14 (RING-type domain-containing protein): implicated via orthology, IEA based on Mul1 (Dme)
- pdr-1 (E3 ubiquitin-protein ligase parkin;RBR-type E3 ubiquitin transferase;Ubiquitin-like domain-containing protein): implicated via orthology, IEA based on PRKN (Hsa), Prkn (Mmu), park (Dme)
